pseudopodium
Xenopus tropicalis, Gene Ontology annotations

A temporary protrusion or retractile process of a cell, associated with flowing movements of the protoplasm, and serving for locomotion and feeding.

Identifier: GO:0031143
Synonyms: pseudopod; pseudopodial protrusion
Parent terms: is a plasma membrane bounded cell projection
Child terms with annotated genes: pseudopodium membrane (1)
Aspect: cellular component
Evidence codes: IEA electronic annotation

Genes annotated directly (1):
- arrb1 (arrestin beta 1): located in, IEA

Further genes annotated to more specific terms (1):
rab25
